# Type IB spiral ganglion neuron, Brain

Organism: Mus musculus
Source: CellMarker 2.0
Tissue: Brain
Condition: normal

Marker genes (49):
- Ankrd16 (ankyrin repeat domain 16): single-cell sequencing (PMID 30078709)
- Anxa5 (annexin A5): single-cell sequencing (PMID 30078709)
- Apex2 (apurinic/apyrimidinic endonuclease 2): single-cell sequencing (PMID 30078709)
- Bcam (basal cell adhesion molecule): single-cell sequencing (PMID 30078709)
- Btbd9 (BTB domain containing 9): single-cell sequencing (PMID 30078710)
- Calb1 (calbindin 1): single-cell sequencing (PMID 30078709, 30078710)
- Cdh23 (cadherin related 23 (otocadherin)): single-cell sequencing (PMID 30078709)
- Cfap161 (cilia and flagella associated protein 161): single-cell sequencing (PMID 30078709)
- Col19a1 (collagen, type XIX, alpha 1): single-cell sequencing (PMID 30078709)
- Cx3cl1 (C-X3-C motif chemokine ligand 1): single-cell sequencing (PMID 30078709)
- Edil3 (EGF-like repeats and discoidin I-like domains 3): single-cell sequencing (PMID 30078709, 30078710)
- Eno1 (enolase 1, alpha non-neuron): single-cell sequencing (PMID 30078710)
- Ezr (ezrin): single-cell sequencing (PMID 30078709)
- Fbxo27 (F-box protein 27): single-cell sequencing (PMID 30078709)
- H2-K1 (histocompatibility 2, K1, K region): single-cell sequencing (PMID 30078709)
- Hcrtr2 (hypocretin (orexin) receptor 2): single-cell sequencing (PMID 30078709)
- Htr2c (5-hydroxytryptamine (serotonin) receptor 2C): single-cell sequencing (PMID 30078709)
- Ifit1 (interferon-induced protein with tetratricopeptide repeats 1): single-cell sequencing (PMID 30078709)
- Kash5 (KASH domain containing 5): reported as Ccdc155; single-cell sequencing (PMID 30078710)
- Kcnd2 (potassium voltage-gated channel, Shal-related family, member 2): single-cell sequencing (PMID 30078709)
- Kcnmb2 (potassium large conductance calcium-activated channel, subfamily M, beta member 2): single-cell sequencing (PMID 30078709)
- Kcnq1 (potassium voltage-gated channel, subfamily Q, member 1): single-cell sequencing (PMID 30078709)
- Lgals1 (lectin, galactose binding, soluble 1): single-cell sequencing (PMID 30078710)
- Lrrc52 (leucine rich repeat containing 52): single-cell sequencing (PMID 30078709)
- Lrrc7 (leucine rich repeat containing 7): single-cell sequencing (PMID 30078709)
- Lypd6 (LY6/PLAUR domain containing 6): single-cell sequencing (PMID 30078709)
- Mgat5b (mannoside acetylglucosaminyltransferase 5, isoenzyme B): single-cell sequencing (PMID 30078709)
- Pls3 (plastin 3 (T-isoform)): single-cell sequencing (PMID 30078709)
- Ppfibp2 (PTPRF interacting protein, binding protein 2 (liprin beta 2)): single-cell sequencing (PMID 30078709)
- Ppm1d (protein phosphatase 1D magnesium-dependent, delta isoform): single-cell sequencing (PMID 30078709)
- Ptgr3 (prostaglandin reductase 3): single-cell sequencing (PMID 30078709)
- Rasgrp2 (RAS, guanyl releasing protein 2): single-cell sequencing (PMID 30078710)
- Rbm20 (RNA binding motif protein 20): single-cell sequencing (PMID 30078709)
- Runx1 (runt related transcription factor 1): single-cell sequencing (PMID 30078709)
- Ryr3 (ryanodine receptor 3): single-cell sequencing (PMID 30078709)
- Sdc4 (syndecan 4): single-cell sequencing (PMID 30078709)
- Sema3d (sema domain, immunoglobulin domain (Ig), short basic domain, secreted, (semaphorin) 3D): single-cell sequencing (PMID 30078709)
- Sema3e (sema domain, immunoglobulin domain (Ig), short basic domain, secreted, (semaphorin) 3E): single-cell sequencing (PMID 30078710)
- Sestd1 (SEC14 and spectrin domains 1): single-cell sequencing (PMID 30078709)
- Slc29a3 (solute carrier family 29 (nucleoside transporters), member 3): single-cell sequencing (PMID 30078709)
- Spats2l (spermatogenesis associated, serine-rich 2-like): single-cell sequencing (PMID 30078709)
- Spry3 (sprouty RTK signaling antagonist 3): single-cell sequencing (PMID 30078709)
- Tmem196 (transmembrane protein 196): single-cell sequencing (PMID 30078709)
- Tmprss4 (transmembrane protease, serine 4): single-cell sequencing (PMID 30078709)
- Tpbgl (trophoblast glycoprotein-like): single-cell sequencing (PMID 30078709)
- Trmt61a (tRNA methyltransferase 61A): single-cell sequencing (PMID 30078709)
- Ttn (titin): single-cell sequencing (PMID 30078709, 30078710)
- Ubxn2b (UBX domain protein 2B): single-cell sequencing (PMID 30078709)
- Wscd1 (WSC domain containing 1): single-cell sequencing (PMID 30078709)

Cell Ontology: CL:0011113
Papers: Sensory Neuron Diversity in the Inner Ear Is Shaped by Activity. Cell 2018 (PMID 30078709) | Hair Cell Mechanotransduction Regulates Spontaneous Activity and Spiral Ganglion Subtype Specification in the Auditory System. Cell 2018 (PMID 30078710)
